PD119474
Homo sapiens, Probes & Drugs

Targets (4):
- KDM4E (lysine demethylase 4E): biochemical pActivity 6.7
- PHF8 (PHD finger protein 8): biochemical pActivity 6.32
- KDM5C (lysine demethylase 5C): cellular pActivity 6.32
- KDM2A (lysine demethylase 2A): biochemical pActivity 6.6
